Organism: Mus musculus
Source: Gene Ontology annotations
Aspect: biological process
Evidence codes: IDA direct assay; IEA electronic annotation; IMP mutant phenotype; ISO sequence orthology

Genes annotated directly (4):
- Uox (urate oxidase): involved in, IDA PMID:16462750
- Urad (ureidoimidazoline (2-oxo-4-hydroxy-4-carboxy-5) decarboxylase): involved in, IDA PMID:16462750
- Urah (urate (5-hydroxyiso-) hydrolase): involved in, IDA PMID:16462750
- Xdh (xanthine dehydrogenase): involved in, IDA PMID:1590774; IMP PMID:30936145; ISO; IEA; 1 more

GO term: hypoxanthine catabolic process
The chemical reactions and pathways resulting in the breakdown of hypoxanthine, 6-hydroxy purine, an intermediate in the degradation of adenylate. Its ribonucleoside is known as inosine and its ribonucleotide as inosinate.
Identifier: GO:0009114
Synonyms: hypoxanthine breakdown; hypoxanthine catabolism; hypoxanthine degradation
Parent terms: is a purine nucleobase catabolic process; is a hypoxanthine metabolic process
